# Spongiform Encephalopathy MP:0002654

Organism: Mus musculus
Source: Enrichr library MGI Mammalian Phenotype Level 4 2024
Set type: genes associated with a phenotype
Resource: http://www.informatics.jax.org/

Genes (18):
Ndufs4, Coq9, Ptgdr, Hltf, Atrn, ZNF597, Ppargc1a, Fig4, Aspa, Cd40lg, Nfe2l2, Sox10, Mgrn1, Gli3, Tmem106b, Vac14, Prnp, Sod2
